Organism: Homo sapiens
Source: DSigDB
Evidence: kinase inhibitor profiling, Roche panel

Targets (12):
- CDC7 (cell division cycle 7): Ki 0.199526 nM
- CDK9 (cyclin dependent kinase 9): Ki 3.98107 nM
- CLK2 (CDC like kinase 2): Ki 2.51189 nM
- CLK4 (CDC like kinase 4): Ki 0.630957 nM
- CSNK1A1 (casein kinase 1 alpha 1): Ki 7.94328 nM
- CSNK1G3 (casein kinase 1 gamma 3): Ki 10.0 nM
- DYRK1A (dual specificity tyrosine phosphorylation regulated kinase 1A): Ki 0.794328 nM
- DYRK1B (dual specificity tyrosine phosphorylation regulated kinase 1B): Ki 0.630957 nM
- DYRK3 (dual specificity tyrosine phosphorylation regulated kinase 3): Ki 10.0 nM
- DYRK4 (dual specificity tyrosine phosphorylation regulated kinase 4): Ki 10.0 nM
- GSK3A (glycogen synthase kinase 3 alpha): Ki 6.30957 nM
- GSK3B (glycogen synthase kinase 3 beta): Ki 6.30957 nM

Compound: CHEMBL1965660
